# B cell, Sputum

Organism: Homo sapiens
Source: CellMarker 2.0
Tissue: Sputum
Condition: normal

Marker genes (5):
- CD79A (CD79a molecule): experiment (PMID 32603604)
- MS4A1 (membrane spanning 4-domains A1): experiment (PMID 32603604)
- IGHG3 (immunoglobulin heavy constant gamma 3 (G3m marker)): experiment (PMID 32603604)
- EBF1 (EBF transcription factor 1): experiment (PMID 32603604)
- IGHA2 (immunoglobulin heavy constant alpha 2 (A2m marker)): experiment (PMID 32603604)

Cell Ontology: CL:0000236
Papers: Single-Cell Transcriptional Archetypes of Airway Inflammation in Cystic Fibrosis. American journal of respiratory and critical care medicine 2020 (PMID 32603604)
